# Papillary adenocarcinoma

Organism: Homo sapiens
Source: DisGeNET, all sources
Class: Neoplastic Process

Score below 0.1, mostly text-mined (11):
EGFR CTNNB1 ERBB2 F2RL1 FOXO3 GABPA HRAS MYC NFE2L2 TP53 KEAP1

UMLS: C0001420
